Organism: Caenorhabditis elegans
Source: Alliance of Genome Resources disease annotations
Evidence codes: IEA electronic annotation

Associated genes (1):
- emc-1 (ER membrane protein complex subunit 1;WD_REPEATS_REGION domain-containing protein): implicated via orthology, IEA based on EMC1 (Dme), EMC1 (Hsa)

Disease: cerebellar atrophy, visual impairment, and psychomotor retardation
A syndrome that is characterized by cerebellar atrophy, visual impairment and psychomotor retardation and that has material basis in homozygous mutation in the EMC1 gene on chromosome 1p36.
Identifier: DOID:0081276
Synonyms: CAVIPMR; EMC1-RELATED CONDITION; EMC1-RELATED DISORDER
Parent terms: is a autosomal recessive disease; is a syndrome; is a Vision Disorders; is a Psychomotor Disorders; is a primary cerebellar degeneration
